Organism: Mus musculus
Source: miEAA, miRBase Seed family mature

microRNAs (1):
mmu-miR-100-3p

microRNA set: CAAGCUU
